Set: Abnormal Tooth Morphology MP:0002100
Species: Mus musculus
Database: Enrichr library MGI Mammalian Phenotype Level 4 2024
Set type: genes associated with a phenotype
Resource: http://www.informatics.jax.org/

Genes (114):
Abi3bp, Adam23, Aff3, Agap1, Akap9, Alpl, Ambn, Amelx, Asphd1, Atg4b, Bbx, Bcorl1, Bmp7, Cabp5, Camk4, Cdkn1b, Chd1, Chuk, Clock, Cnnm4, Cyb5d1, Cyp2e1, Ddc, Dspp, Eda,
Edar, Edaradd, Eif3k, Enam, Esyt1, Erf, Etnppl, Evc, Exoc3l2, Fam20a, Fam20c, Fbxw20, Fgf10, Fgf20, Fmc1, FTL, Gfpt2, Gja1, Hbs1l, Hipk2, Hoxb1, Hoxb8, Hsd17b4, Itch, Itga11,
Itgb6, Kat14, Kcnn4, Lamb3, Lgr6, Lhx5, Lrp4, Lrrk1, Ltbp1, Map3k11, Mecp2, Meis3, Mex3b, Mink1, Mmp20, Msx1, Mtmr9, Ncoa3, Nfe2l2, Ngfr, Npepps, Nsun2, Os9, Pabir2, Parva,
Pax9, Pbx3, Pdss2, Pitx2, Polr1b, Ppp2r1b, Prdm8, Ptbp2, Ptpn9, Rbbp7, Rgs2, Rhobtb3, Rlbp1, Ropn1l, Rps6ka3, Setd5, Sh3pxd2b, Sirt1, Slc25a21, Slc6a3, Smg1, Sostdc1, Sox3, Sp6, Sparc,
Spred1, Spry2, Src, Ssu2, Tead1, Tent5a, Tgfb1, Tppp3, Tyro3, Wiz, Wsb2, Ypel2, Zdhhc20, Zfat
